Organism: Homo sapiens
Source: Harmonizome dataset HuBMAP ASCT+B Annotations
Set type: cell type
Association: gene-cell type associations from curated genetic association studies
Measurement: association by various assays and literature curation

Genes (12):
- CDH1 (cadherin 1)
- CDHR3 (cadherin related family member 3)
- CDHR4 (cadherin related family member 4)
- DNAH12 (dynein axonemal heavy chain 12)
- DYNLRB2 (dynein light chain roadblock-type 2)
- ELF3 (E74 like ETS transcription factor 3)
- EPCAM (epithelial cell adhesion molecule)
- FOXJ1 (forkhead box J1)
- FXYD3 (FXYD domain containing ion transport regulator 3)
- RSPH1 (radial spoke head component 1)
- TSPAN1 (tetraspanin 1)
- TUBB4B (tubulin beta 4B class IVb)

Set: Extrapulmonary bronchus_CT1_ciliated cell of the bronchu
Link: http://purl.obolibrary.org/obo/CL_0002332
